Organism: Danio rerio
Source: Gene Ontology annotations
Aspect: biological process
Evidence codes: IDA direct assay; IEP expression pattern

Genes annotated directly (7):
- pcna (proliferating cell nuclear antigen): acts upstream of or within, IDA PMID:16966387
- hif1al (hypoxia inducible factor 1 subunit alpha, like): acts upstream of or within, IEP PMID:21343420
- epoa (erythropoietin a): acts upstream of or within, IDA PMID:16966387
- nrf1 (nuclear respiratory factor 1): acts upstream of or within, IDA PMID:16990399
- cs (citrate synthase): acts upstream of or within, IDA PMID:16990399
- mb (myoglobin): acts upstream of or within, IDA PMID:16966387
- pparda (peroxisome proliferator-activated receptor delta a): acts upstream of or within, IDA PMID:16990399

Further genes annotated to more specific terms (1):
- metrnla (meteorin like, glial cell differentiation regulator a)

GO term: response to activity
Any process that results in a change in state or activity of a cell or an organism (in terms of movement, secretion, enzyme production, gene expression, etc.) as a result of an activity stimulus.
Identifier: GO:0014823
Parent terms: is a response to stimulus
Child terms with annotated genes: response to muscle activity (1)
